Organism: Saccharomyces cerevisiae S288C
Source: Alliance of Genome Resources disease annotations
Evidence codes: IEA electronic annotation

Associated genes (1):
- TRM82 (Trm82p): implicated via orthology, IEA based on WDR4 (Hsa)

Disease: microcephaly, growth deficiency, seizures, and brain malformations
A syndrome that is characterized by intrauterine growth retardation, postnatal growth deficiency with severe microcephaly, and poor or absent psychomotor development, and that has material basis in homozygous mutation in the WDR4 gene on chromosome 21q22.
Identifier: DOID:0081051
Synonyms: MIGSB
Parent terms: is a microcephaly; is a epilepsy; is a syndrome; is a Growth Disorders; is a Nervous System Malformations
